microRNA set: regulation of interleukin-1 production (GO:0032652)
Species: Homo sapiens
Database: miEAA, GO Annotations indirect mature

microRNAs (5):
- hsa-miR-335-5p
- hsa-miR-30a-5p
- hsa-miR-26b-5p
- hsa-miR-196a-5p
- hsa-miR-221-3p
